Relations of Homo sapiens MDM4 in MSigDB transcription factor motif sets, through Pathway Commons

MDM4 has its expression controlled by ELK1; MAZ.